Disease: amyotrophic lateral sclerosis type 2, juvenile
Species: Homo sapiens
Database: GenCC gene-disease validity submissions
Identifier: MONDO:0008780

Genes (1):
- ALS2 (alsin Rho guanine nucleotide exchange factor ALS2): strong (autosomal recessive, Genomics England PanelApp)
